GO term: positive regulation of translational elongation
Species: Mus musculus
Database: Gene Ontology annotations
Description: Any process that activates or increases the frequency, rate or extent of translational elongation.
Identifier: GO:0045901
Synonyms: up regulation of translational elongation; up-regulation of translational elongation; upregulation of translational elongation
Parent terms: is a regulation of translational elongation; is a positive regulation of translation
Regulates: positively regulates translational elongation
Child terms with annotated genes: positive regulation of cytoplasmic translational elongation (1); positive regulation of selenocysteine incorporation (1)
Aspect: biological process
Evidence codes: IEA electronic annotation; ISO sequence orthology; ISS sequence or structural similarity

Genes annotated directly (1):
- Usp16 (ubiquitin specific peptidase 16): involved in, ISS; IEA; ISO

Further genes annotated to more specific terms (2):
Secisbp2, Smyd5
